Gene list: Spermatogenic Failure
Species: Homo sapiens
Database: Harmonizome dataset DisGeNET Gene-Disease Associations
Link: https://www.disgenet.org/browser/0/1/0/C1839071
Set type: disease
Association: gene-disease associations curated from genetic association studies
Measurement: genetic association by data aggregation from genome-wide association and other genetic association studies

Genes (51):
- RBMY1A1 (RNA binding motif protein Y-linked family 1 member A1)
- NR5A1 (nuclear receptor subfamily 5 group A member 1)
- MEIOB (meiosis specific with OB-fold)
- FANCM (FA complementation group M)
- RPS4Y2 (ribosomal protein S4 Y-linked 2)
- KIT (KIT proto-oncogene, receptor tyrosine kinase)
- NANOS1 (nanos C2HC-type zinc finger 1)
- PRY (PTPN13 like Y-linked)
- DNAJB13 (DnaJ heat shock protein family (Hsp40) member B13)
- SPATA16 (spermatogenesis associated 16)
- CFAP251 (cilia and flagella associated protein 251)
- DPY19L2 (dpy-19 like 2)
- TEX15 (testis expressed 15, meiosis and synapsis associated)
- SLC26A8 (solute carrier family 26 member 8)
- TAF4B (TATA-box binding protein associated factor 4b)
- PLCZ1 (phospholipase C zeta 1)
- CFAP69 (cilia and flagella associated protein 69)
- CFAP43 (cilia and flagella associated protein 43)
- CDY1 (chromodomain Y-linked 1)
- CATSPER1 (cation channel sperm associated 1)
- USP9Y (ubiquitin specific peptidase 9 Y-linked)
- NR2E1 (nuclear receptor subfamily 2 group E member 1)
- HSFY1 (heat shock transcription factor Y-linked 1)
- FSIP2 (fibrous sheath interacting protein 2)
- PMFBP1 (polyamine modulated factor 1 binding protein 1)
- CATSPER2 (cation channel sperm associated 2)
- DAZ1 (deleted in azoospermia 1)
- WBP2NL (WBP2 N-terminal like)
- KDM5D (lysine demethylase 5D)
- ZMYND15 (zinc finger MYND-type containing 15)
- SYCE1 (synaptonemal complex central element protein 1)
- SOHLH1 (spermatogenesis and oogenesis specific basic helix-loop-helix 1)
- DDX3Y (DEAD-box helicase 3 Y-linked)
- BPY2 (basic charge Y-linked 2)
- CKMT1B (creatine kinase, mitochondrial 1B)
- TEX11 (testis expressed 11)
- DAZ2 (deleted in azoospermia 2)
- CFAP44 (cilia and flagella associated protein 44)
- DAZ3 (deleted in azoospermia 3)
- CYP2E1 (cytochrome P450 family 2 subfamily E member 1)
- PRY2 (PTPN13 like Y-linked 2)
- VCY (variable charge Y-linked)
- TEX14 (testis expressed 14, intercellular bridge forming factor)
- SUN5 (Sad1 and UNC84 domain containing 5)
- CDY2A (chromodomain Y-linked 2A)
- AK7 (adenylate kinase 7)
- SEPTIN12 (septin 12)
- BRDT (bromodomain testis associated)
- STRC (stereocilin)
- DNAH1 (dynein axonemal heavy chain 1)
- KLHL10 (kelch like family member 10)
